neuroblast NB2-1
Drosophila melanogaster, Alliance of Genome Resources curated wild-type expression

Neuroblast that delaminates at S4 and generates approximately 15 primary local interneurons (Schmid et al., 1999). In the embryo, one of these cells can be found in each hemisegment from S1-A10 (Birkholz et al., 2013; Urbach et al., 2016). In the larva, it resumes proliferation in all thoracic segments (Truman et al., 2016). The neurons that develop from this neuroblast after larval hatching form postembryonic lineage 2 (Lacin and Truman, 2016).

Identifier: FBbt:00001410
Synonyms: lineage 2 neuroblast; lineage NB2-1 neuroblast; NB 2; neuroblast 2; neuroblast NB2-1
Parent terms: is a stage 4 neuroblast; is a segmentally-repeated neuroblast

Genes expressed here (7):
- toy (twin of eyeless): (embryonic stage, immunohistochemistry) PMID:26975248
- cas (castor): (embryonic stage 11, in situ reporter) PMID:1339340; (embryonic stage, transcript expression) PMID:1339340; 1 more
- mirr (mirror): (embryonic stage, in situ reporter) PMID:26975248; (larval stage, in situ reporter) PMID:26975248
- klu (klumpfuss): (embryonic stage 11, immunohistochemistry) PMID:9192868
- vnd (ventral nervous system defective): (embryonic stage 11, RNA in situ) PMID:9832512
- per (period): (embryonic stage 16, in situ reporter) PMID:20558325; (embryonic stage 17, in situ reporter) PMID:20558325
- hkb (huckebein): (embryonic stage 11, RNA in situ) PMID:11071757; (embryonic stage 11, in situ reporter) PMID:1295739
